Organism: Homo sapiens
Source: ChEA3 tissue library, pancreas
Content: genes co-expressed with the factor in samples of this tissue

Co-expressed genes (300):
MARK2P8, RP11-703I16.3, CDC42SE1, OR7E21P, RP11-159K7.1, IMPDH1P6, PPM1N, MTATP8P2, OR7E55P, MTHFD2P1, UBE2HP1, RPS3AP46, PPP1R12BP1, RP11-480O10.2, RP6-159A1.2, CDY7P, RP5-964H19.2, RPGRIP1, SEC63P2, VN1R8P, GBP1P1, RP11-329N22.2, GNAQP1, CTAGE12P, PSMC1P3,
AK6P2, CTD-2299E8.1, MTND4P13, AC025263.3, RPS5P7, RP3-455H14.1, PRAMEF17, CTD-3233P19.8, RP11-534I8.1, AC008686.1, RP11-266E8.2, GPR85, RP11-382J24.2, BRD7P1, ZNF736P11Y, FARSBP1, RP5-928E24.4, RPL7AP69, LARP1BP1, HMGN1P14, RP11-638L3.4, RPL22P18, RP11-420K14.1, EMX2, RP11-307L3.2,
CTD-2062F14.2, SLC25A48, GCM1, CELF5, PCNX2, RP11-1217F2.22, RP11-104C4.6, KRTAP5-4, OR7E148P, OR2H2, SCUBE1, RP11-66N5.2, AC091493.1, AC004386.4, DNAJB5P1, MSX1, RP11-43P5.1, CYCSP35, LMO3, ZNF72BP, TSPY5P, RPS2P45, CD3G, SULT1A1, FGF8,
AC090453.1, ZNF66, RP13-383K5.4, RP11-350G24.2, OR8B5P, MTND1P14, RP11-531F16.3, IFNL3P1, RP11-113I24.1, MYOG, DASS-23B5.1, RP11-93O17.2, SDAD1P2, RP4-775C13.1, PDGFA, EFR3B, RPS20P35, UBE2NL, RP11-472B18.1, SLC35G3, ADRB1, HTATSF1P1, RP11-548N1.1, VEZF1P1, SYCP3,
NDUFB4P2, ERHP1, RHD, UBTFL9, CDKL1, OR7E35P, OTUD4P1, ZNF284, RP1-292B18.1, RP11-628J14.1, WIF1, MTND2P40, MTND5P21, CMB9-14B22.1, RP11-309P22.1, TPT1P12, ZNF92P2, KXD1, CRB1, RP11-342F17.2, HNRNPA1P47, PPP1R2B, RP11-364M6.1, GRM3, RPL23AP19,
RP11-532L16.1, RP3-341D10.1, FUCA1P1, SHLD2P2, NIFKP4, ABC7-42418200C9.1, LYPD4, TPT1P11, SDHCP4, AC010733.5, AC073264.10, RP11-21G15.1, NPM1P14, DCUN1D3, KB-1980E6.2, RP11-883G10.1, RPL6P21, CIBAR1P1, TUBB4BP7, RP11-347H15.2, DLX6, CTD-2538A21.1, RP11-474L11.5, RPS3AP5, UBTFL11,
TBR1, ZNF723, KLLN, RP11-503N18.5, TTC39C, FAM76A, RP11-494M8.1, RP11-451G4.2, SVIL2P, CT55, MYADML, AC004938.5, OPRK1, YWHAQP7, CSF2RA, NT5C3AP1, WNT3, CCNDBP1, NPM1P11, FAM110D, GTF2IRD2P1, AC073055.2, RP4-673D20.6, SDC3, RPL7P36,
ALG14, ZNF688, FGF18, HNRNPA1P28, CNR2, HMGB3P5, CCNL2P1, SRGAP2B, RNASEH2B, TMEM239, SERBP1P1, DDX6P2, TEX56P, RP11-792A8.3, AC017078.1, GDPGP1, RP11-473P24.2, SHCBP1L, PGBD4, PPIL6, ERBB4, AKAP17BP, RP11-354K4.1, RP5-994D16.11, EYA1,
SLC13A1, BCDIN3D, ARIH1, AICDA, INTS6, RP4-791C19.1, MS4A10, RHOXF2B, CD47, MYO3B, RP11-163G10.2, RP11-608O8.2, RPS6P21, EIF2S2P5, PMS2P5, BAG4, ENO4, GAN, SPMIP2, RP11-256K7.1, YWHAZP3, MIR9-1HG, RAD51AP1P1, ZNF849P, RP11-383G6.4,
ZNF733P, RPL4P1, ZNF285, RP11-349N19.2, TUBBP2, SALL3, NAP1L1P2, AFMID, ZNF519P3, RPL7AP64, AC015688.3, HNRNPA1P23, ST13P3, HSP90AB3P, EEF1GP3, PGK1P2, RP11-129B9.1, CNDP1, RP11-613H2.2, CACNG2, PSG2, STAR, GSTA9P, LILRA5, AC013470.6,
RP1-34L19.1, RPL7AP31, IBA57, GPATCH2, MARVELD2, RP11-466F5.9, OFD1P17, SCRG1, RP11-462L8.2, RPL23AP48, SFI1, RP11-359H18.2, ADNP, ZNF680P1, MS4A2, IL5RA, BNIP3P8, SLC60A2P1, RP11-112N23.1, TNIP3, LRRC37A, RP11-114M5.1, FANCD2, MTND5P29, AC108039.1,
ATP8A2P2, ZNF736P1Y, RP11-516A11.1, CSRP3, FMR1, ELAVL3, NDUFAF4P2, KLHL34, CCT8P1, SERAC1, HS3ST3B1, NKX3-1, RP11-694O4.1, RP11-39C10.1, USP44, RP11-362F19.2, BROX, CFAP53, SENP2, RP11-123C21.2, AC011043.2, AC011841.1, GABBR2, ZNF578, MKRN5P

Transcription factor: USF1 (upstream transcription factor 1)
